microRNA set: Mad-Max complex (GO:0070443)
Species: Mus musculus
Database: miEAA, GO Annotations indirect mature

microRNAs (2):
mmu-miR-34b-5p mmu-miR-22-3p
